Organism: Homo sapiens
Source: TFLink, small- and large-scale evidence (part 2 of 5)

Targets, continued:
GDF9, AFTPH, PLSCR4, TFPI, EIF3G, SLC43A3, ZGPAT, RAC3, IKZF3, TMPRSS3, SLC15A3, NIPA2, CD2BP2, TRDMT1, LGI4, NUDT7, DCHS2, HHATL, FRMD4A, PSD2, RBP4, MAP9, RGMB, ZNF570, PPP1R21,
NAP1L1, SSU72, FGF5, DGKG, OCSTAMP, CASP8, CBY1, ABCC11, NDFIP1, IL31RA, ZNF575, HAMP, LHFPL3, ELF5, ZNF514, IL9, SAMM50, ERCC1, GLIPR1, IRF2BPL, PADI4, ITGA7, CSNK1D, PEF1, TFCP2,
SPAG4, PHYHIP, RDH13, PADI3, ETS1, PRKCD, ZNF184, HR, SLC27A2, FAM241B, TSPYL5, CTU1, DIS3, TUBB3, ASB11, PPP1R12B, PRTFDC1, TRIM38, TRMT1L, KIF25, HADHA, MCHR2, ACOT2, ANAPC10, CSRP1,
KNOP1, SRGN, EXOC3, LYPD4, NLRP6, DAP3, PDRG1, IGSF9B, RAD51, ALDH1L1, RALBP1, SPAAR, SELENOM, FAM117B, MAP3K2, ESRRA, CCDC163, MCUR1, CTRB2, LRRK2, NMRK1, PKM, AP4E1, GCM2, FABP5,
CCDC61, AGPAT5, MARVELD2, FBLL1, INTU, TRNAU1AP, TXK, LGR4, CAVIN3, ZNF710, MRPL1, E2F3, SLC28A1, ALCAM, DCAKD, RBMXL2, DEPDC7, ST6GALNAC6, USPL1, TAB2, COIL, SRD5A2, GPA33, MROH2A, SCNN1G,
COA7, TTC19, CNFN, EPHB1, TOM1, RYK, MAP3K4, CD79B, ARHGAP31, PGGHG, RABGAP1, ANGPTL5, ZYG11B, ELF4, RAB27A, C4BPA, TPM4, SOX8, FAM110A, ZNF568, MMP13, GMFB, HNRNPLL, HOXD8, SRSF3,
TLDC2, SPP1, CABP4, TAMM41, B3GNT3, LAP3, MOAP1, MRPL15, FAM110B, TEX9, AHNAK2, RHBDL3, NR2C2AP, DIO2, PPIL4, NAE1, BCS1L, GGTLC1, BDNF, CCT6B, LY6G5C, ZNF850, SNRNP35, DLG5, AIF1L,
METTL23, IGSF6, CTTN, FSTL5, OSTC, TCEAL3, LSS, GATA3, FIMP1, JAM2, ZNF777, SVBP, SLC1A4, BICC1, TTC9C, C10orf67, C19orf44, MROH6, JPH1, TAFA5, EPHB4, CAV3, FAM13A, NSMF, GSR,
BTBD1, DLGAP3, HUNK, TRBV4-1, HNRNPA2B1, TOP6BL, EPHA2, DCAF12, TSC22D4, SLFN11, KCTD2, DAP, SPIB, SMIM2, C11orf98, RBM42, N4BP2, SLFN5, GRK5, CIMAP1A, MAP2K4, FAM89A, PBX3, CALB2, SIRPB2,
SGK1, SH2B1, EGR2, TRIM6-TRIM34, FLYWCH1, SETDB2, NRG2, SEMA4G, TRAC, SUGP2, RAB3C, TRMU, TMEM26, MEIS3, MAP7D3, GPR83, FADS6, PIWIL2, S1PR1, LCE3B, TICAM2, ATP8B3, TRAV8-6, CNTNAP5, PRSS42P,
CENPN, PDCD2L, ARHGEF18, TBX21, CFH, HNRNPUL2-BSCL2, PTER, MTNR1B, SLC25A20, IL19, VPS26C, PSMB5, TTC8, SLC35E3, L1TD1, TUBG1, CHD3, GET3, HAUS6, TUSC2, EPM2AIP1, ZNRF3, VRK1, PTX3, RBAK-RBAKDN,
CTBS, ARVCF, ABCC1, ITLN2, ZNF654, GPR37L1, TMOD2, SLC7A2, TRMT2A, SLC25A48, PTGFRN, SMIM5, UBE2K, NRIP2, GFAP, FIBP, PFDN5, CEP192, PCBP3, HMG20B, ABT1, SEC61A1, OR2V2, PLEKHA8, APOC3,
RAB44, NFIB, PTCD2, CBX2, NCAPG, RAB3D, RAB4A, BNC1, TXNL1, GPRASP1, TASL, HDDC3, ANKRD63, UBE2E3, NR2E3, AP1B1, ARMH3, POM121L12, BCAS1, RAP1GAP, ZNF697, EIF4EBP3, DUSP8, GJC1, RSPH3,
GRIA4, FXYD2, MTREX, TET3, ZC3H13, CCL2, GSTT4, PRDX3, ANKRD30A, CSTF2T, SLC4A1, TMED2, DOK7, SELENOI, GPR143, TRMO, TRBV5-6, ENC1, ELL, NCALD, SMIM36, PRKAG3, GPC5, METAP2, DNASE1L3,
ANKRD18B, RXRA, KCNAB3, HEXD, HLA-DQB2, TMEM138, INSL6, CENPP, PRR12, ANGEL2, POMGNT1, FOXE1, SHFL, NFKB2, ATP1B3, KCNH7, H4C7, EPHA6, FAM9B, CDK2, EBP, TACSTD2, YARS2, NGFR, PPP2CA,
SKOR2, CHRD, DERPC, KXD1, RFPL3, MBTD1, LAPTM4A, NAPB, VPS52, ARHGAP22, THOC5, CTSO, PPP3CC, GAL3ST1, PLOD1, ALOX5, DQX1, CEMIP2, PALD1, ZDHHC3, TMEM182, TWF1, LMNA, TIMM17B, PIN4,
ODF2L, ZKSCAN8, SENP3, C19orf53, SLC7A1, COQ5, ANGPTL4, CYTH1, SRRM5, CLCA2, PDE1B, BIRC5, KMT2A, LRP6, GEMIN8, TXLNB, EIF5B, CRIM1, MON1A, SORCS1, SLC2A5, C22orf39, LIME1, OBP2A, APPL1,
ZNF354C, ANKRD24, KIDINS220, DOCK7, GPR161, NEUROG1, CREB3L4, KLF6, CEND1, KRI1, CHRNA7, CNOT1, GSTA1, IKBKG, SAP18, PCDHGA8, XYLT1, COG6, PRMT2IP, MT-CYB, ZNF534, SPCS2, GALNT18, TLX2, FRMPD3,
MTHFR, MYO1F, CYP39A1, RAVER2, RGPD1, ADRA1D, CFAP57, AASDH, EAPP, PELI1, FZD1, TUBB8, ZNF740, FEN1, WHAMM, MEX3B, ATP6V0E2, TIGD5, SRP72, KREMEN2, GPM6A, CPB1, PHF12, UBB, VMO1,
PRKCI, SFMBT1, TCF20, CREG1, WASHC2A, TRBV7-3, ZNF251, ZNF541, FRS2, LIN54, MANBA, SLC25A42, BMX, WNK4, PGBD4, PKD1L1, BBS4, FBXL6, PPFIA4, TOR4A, ESR2, TPT1, ITGB3BP, FAF2, DEPDC5,
TRAM1L1, ZNF28, TAF1C, POLR2J3, IRF2BP1, KRT14, DEK, BLACE, PPP1R35, GNE, YIPF2, LDAH, SSH3, NDN, IGFL4, PSIP1, FXYD6, ADGRF1, NEUROD4, MTRR, BHLHE23, TCAF1, TEKT5, TMEM60, SYNJ1,
GLOD4, CMSS1, HMGN4, KLHL13, RRP7A, SPTLC1, ZCCHC18, CDO1, ARHGAP42, RTN4RL2, S1PR2, SPRED1, ZMYM5, TIAM2, SRR, CFAP161, GNAL, MOSPD3, DCAF4L1, REST, IMMP1L, CTSH, MICALL1, CDIP1, PAPSS1,
RFLNA, MGARP, NBPF12, HPSE, MYOM1, AQP4, GGACT, CMTR1, TRPM1, ATAT1, DUSP11, B4GALT5, HSPA13, AGMO, SERPINB11, INF2, ARB2A, EPS8L2, WDR76, MFSD6L, ELP5, SRSF11, BCL6, CLDN4, RBM5,
CNOT3, PTP4A3, IGLV3-10, H1-6, TMEM170B, SARNP, FGFR3, RAMP3, ACADS, UNCX, GLB1L, TMEM154, GAS1, RBFA, COMMD8, KHDC1, KIAA1755, PRSS3, EN1, CCDC7, NDUFAB1, KLHL8, COL9A3, WIZ, NVL,
CDKN3, DUSP21, LAD1, WAS, KCNK7, FNDC5, FREM2, HPS1, PITX3, MYCBP2, BPIFA2, NOX5, ZIM2, CDC34, NOP58, RYBP, BTBD3, ARLN, RNASE4, AFF1, SLC32A1, COQ4, UQCR11, LOXHD1, DCAF16,
GCN1, SFXN5, SLC17A8, TAGLN, UPK3A, GSG1L, INSYN1, ZFP91-CNTF, RANBP3L, NEK7, TF, AKR1E2, STK26, CPLANE1, ACVR2A, SPATA7, CSGALNACT1, VWA1, FSCN2, C1QTNF6, SPO11, TOE1, HEMK1, MTHFD2L, MTLN,
GEM, PIERCE1, GLUL, IMPA2, CILP2, CHI3L2, MTTP, ODC1, STX16, HTR2A, WBP11, ZNF334, ZNF792, EEF1B2, CHI3L1, RNF126, MAN2C1, THOC6, CNN3, ACKR2, UQCRH, ETF1, MRPL41, KRTAP4-1, SDF2L1,
RRP9, DDB1, CETP, FBXO6, GPR84, B3GAT3, G2E3, DYNLT2B, OGFOD2, ZBTB40, MKS1, CLDN14, TSTD3P, PARP11, PTPN4, IGBP1, SPR, ELMO1, NXT1, PRMT9, TENT5B, NDUFA5, PWWP2A, NEBL, USP41P,
NUFIP1, ZNF688, DIRAS3, DYNC1LI2, TEX38, ZBTB17, TDRD3, SPATA17, CNOT7, TLE5, NHLRC2, EIF3J, PAQR9, PIM3, INTS14, AGBL5, XYLB, NDUFB5, CPAMD8, AKAP6, KIFC3, PITHD1, MRPL22, SFTPB, CENPK,
SEMA3B, ARHGAP12, SNCG, GDPD2, FGFR2, ATP9A, PRKACA, ERGIC3, LSM7, MRGPRE, NKX3-2, GPRIN1, FGGY, BTG3, LRRC52, NUCB2, RNGTT, LCMT1, EYA2, AKIRIN2, MRPL27, ERC1, KLRD1, HACE1, DOHH,
SLC25A33, TRIT1, LZTS3, STK32B, SGSM3, HACL2, GGT7, BCL7B, SLC23A3, COA8, HEATR6, TRMT2B, MOB2, PELI2, SLC10A1, RAD17, RAB2B, LYPLAL1, SNAPC3, DUOX1, PRELID3A, TEX2, TRAPPC11, SLC24A3, RALYL,
CYB5D1, PIGBOS1, ZNF573, CDC27, PEX26, IRF8, RBM15B, MAGEE2, PSMA7, CCNJ, TMEM106A, PIP5KL1, SUPT6H, GTPBP1, PLPP3, QSOX2, COG2, AHCYL2, TRMT10B, RHBDF1, GLP2R, INKA2, SV2C, SPAG1, C16orf46,
CSF2RA, SLC8A1, ANPEP, SNRPG, NUDT21, SLC25A30, TEX56P, MAST3, NXF3, NRN1, CALM2, DELEC1, FAM120AOS, HSF4, UNKL, MRPL46, RAD9A, MVB12B, MRPL19, TIGD6, NEU4, DOCK8, ALG2, DDC, HYAL2,
PPP1R13L, HCRT, RXFP4, PXYLP1, DHPS, ASB5, ELP1, ABHD8, KRT5, MSS51, RPL22L1, KPNA2, BLOC1S5, NPB, TSKU, SLC38A12, GPN2, ETFDH, ZNF410, VSIR, ABHD4, SLC13A5, NTF4, PRLR, KDM7A,
SLC39A1, MX2, RAB18, PDZK1, CDK5RAP3, NARS1, LRRFIP1, PLEKHG7, PROX1, SLC25A53, CERS6, SAR1A, MAEL, ZXDC, CLPTM1L, TREX1, TM4SF19, DDX41, WFDC2, FAIM, THAP5, SETD1A, GLRX, WDR11, TCP11L1,
PLPP4, SLC43A1, MUC4, RANBP9, IQCK, GPR173, DDX25, PTPRU, ADM, SEPTIN3, SPATA31G1, SPNS2, LUC7L2, FLACC1, GRM8, ITFG2, MICAL1, IGLV2-33, TRAJ9, PXT1, NLRP12, UQCC1, DROSHA, MT-ATP8, SIN3B,
C7orf57, EIF3I, RAB2A, DNAJC15, KIAA0319L, ZNF195, SLC35G5, TRIM23, CDH7, RPRD1B, MYO19, GABRB3, IGFBPL1, SCN11A, B9D2, THSD1, MRGPRG, IL17C, KLK6, ATP6V1E1, MYSM1, TMED10, ANKS1B, ZNF420, SCCPDH,
CNOT8, MEX3C, IL17RB, DPF1, SLC34A2, PDCD1, EHMT2, CLIP2, PPP1R15A, PITPNB, SLC30A2, MALSU1, ACTA1, MADCAM1, JAGN1, HSPB1, TMEM40, ETV3L, TSN, CFAP206, IGSF23, CHRNA10, MXD4, SLC50A1, LARP1,
USP29, NIPAL2, HTD2, ZGLP1, UNC5D, CDK13, MAL2, SPEF1, PSG5, AVEN, C3orf52, MT1B, TIMM44, FAAP20, SC5D, SLA2, TDRD7, PHF2, BBS5, SRA1, MUC7, GPBAR1, DPP6, TPBG, GVQW1,
MRPL17, ANKS6, SFSWAP, PILRA, SEC24D, ARRDC4, AZIN1, FRYL, TRPM7, ARHGEF2, ELOF1, MBLAC2, P2RY4, TMEM256, CALB1, PTCD3, GIPC1, CEBPG, PI4K2A, PPP2R2B, MYL7, DESI2, ITIH6, SEL1L2, ARID2,
PCDHAC2, ZNF93, LGR5, ST6GALNAC1, KIF5B, NT5E, ZG16, DMGDH, LTBP4, HPS4, RAC2, GNL3L, UGT1A6, COXFA4L3, STS, ANKRD33B, SPSB4, LRRC72, SLC5A1, LYST, YIPF5, STX16-NPEPL1, NDUFA1, MRFAP1, CSNK1A1,
FAM20B, RHOC, SLC7A11, XPNPEP2, RIBC2, ENOX1, EHBP1L1, CEACAM6, ANKRD49, LCT, SPHK2, SNTA1, RNF40, PLCH2, GALNT9, PRELID1, CCDC191, ZNF532, DIP2B, FDX1, FXN, PRDM14, VCL, BRINP1, COQ2,
CEBPB, NLRP2B, ERVK3-1, SACK1C, PLAG1, TOMM6, TTC29, SLC41A2, EIF2S3, ZNF423, DMRT3, GPX4, SEMA6C, ESCO2, TAF1D, CCDC182, MT-CO2, COG7, APMAP, CBLL1, ITSN2, GIT1, HAUS4, KIT, SERTAD4,
SDK1, OR4D10, RAMAC, MAP3K13, KPNA6, NLRP5, GHITM, CHD9, EIF2AK4, ALG13, ZNF383, TMEM18, SAMD14, LRBA, DHRS12, SPATA3, HEXIM2, PTPA, PARP14, UGT1A1, RELB, PLA2G12B, SEL1L3, PGBD2, ADIPOR2,
AMN, USP10, CSKMT, OLFML3, CRLS1, MIXL1, TMEM150B, USP49, ARPC2, KCNF1, PAX1, NCK2, TSNAX-DISC1, DECR2, ASB10, PSPC1, SLC25A10, FN3KRP, LINC03041, HCRTR1, CSF2RB, MMUT, EFNA1, CALM3, FOXI1,
DBP, SKAP2, PLA2G2F, CCN2, ARHGEF15, ATXN7L2, SELENON, CYBRD1, RHOBTB2, STOX1, IL23A, DPYSL4, YPEL2, GTPBP3, LAMA1, SF3A2, C5orf52, KLRC1, NUDT1, SPINT2, ZBED4, HSCB, CPSF4L, ASB1, ORMDL1,
CLEC18B, CENPE, PRRT3, THEM5, NEUROD2, CNTROB, TAFA3, BRINP3, CLEC2A, SH3YL1, OCRL, DISC1, PNCK, ERP44, P4HA1, MYO1H, LSM5, CKAP2, AKIRIN1, RREB1, KIFBP, VTCN1, TMEM45A, NGRN, SLC5A7,
DZIP1, HINFP, BANP, JMJD7, INPP5E, AKAP13, OPCML, KCNAB1, PRKDC, GOLGA3, UFSP1, SYT2, VPS41, CFAP418, ZBBX, IQCB1, CHPT1, SLC17A9, RNF170, RFC5, ADAMTS2, OTUD7A, ZNF891, FUCA1, MNMIP1,
PARD3, PLTP, ZNHIT3, FPR1, NRL, PRKAB2, FBXO2, PGLYRP2, MEGF6, PNMA2, GALNT16, ENDOU, MX1, TMPRSS12, CDC7, ZNF77, PHACTR4, CRTC1, DNAJC13, MAPDA, ARL14EP, CRISPLD1, ASF1A, ARL1, RMDN3,
ZNF135, MAPK11, CDHR4, PCARE, SPG7, ATPAF1, FOXO6, FEV, SLC2A13, EML6, VN1R1, CNRIP1, TEX19, DCXR, CCL16, FTO, P3R3URF, TEX12, ZNF213, SH3TC2, CDCA3, TEDC2, CCR1, TNFSF12, RAB20,
ALPK2, UBALD1, ZNF662, PPM1D, DYNLL2, LRRC8B, ADCY1, CASP6, ZNF555, C5orf63, ACAT1, HSP90AA1, OR1F1, CHTF8, ZAR1L, AGMAT, NLRP9, CXCR6, HCCS, GNMT, SHF, C1D, TRIB1, ATP2C2, ADGRE2,
TRBV12-5, RAB12, SFTA2, PEG10, TPI1, ATP7A, NUS1, MYCBPAP, ARHGEF40, EXO5, SCLY, TTC33, WNT1, TCIRG1, FANCE, COASY, LRRC34, NOVA2, ERLIN2, CHRND, PTPRD, AP1S1, LPGAT1, SLC30A10, SHISAL2A,
APOBEC2, MGST1, KIF21A, ARL14, AP3B2, U2AF2, EXOSC4, RBBP8NL, CD300LG, SEZ6L, UCN, LCE6A, PRKAR1B, C2orf69, GTF2A2, LRP3, MAP1B, GRIK2, HAO2, LIN7C, HSPB9, RPS9, DNAH1, C16orf86, EXOG,
CFAP68, MIEF2, ALG11, ANKMY2, CLEC18C, TMEM117, TMEM102, PLXNB2, PPME1, CARD10, ERAS, STK24, WDR82, SCNN1A, CREG2, COX4I1, SOWAHC, ASXL2, ESYT2, RNF146, ARHGEF7, RIC8B, ATP6AP1, CCDC39, ASIC4,
MEIOB, ZNF100, CHMP4A, BMAL2, NCK1, SLC39A12, PWWP2B, RTEL1, ABLIM2, REG4, SMURF1, HEATR4, SPINK6, TSC22D1, CEL, ANOS1, PPP4R3B, WNT16, FKBP7, JAML, RACGAP1, GCNT1, LMCD1, PRP4K, EFCAB11,
ANKRD65, FAM86B2, ATP5MC2, MSRB3, IFI6, GMDS, IGSF22, MFAP3, ATOX1, SPATA6, OTOA, ICAM1, EFNA5, WNT9A, FBXW4, GCH1, RGS9BP, TANGO2, SEPTIN12, SDAD1, LGI3, ZNF678, CD24, SLC16A10, GFRAL,
SLC35F3, TIMCC, AUP1, TCL1B, MCIDAS, ANKRD16, ZFP36L2, CLDN2, HSPB2, ZNF177, CLIP1, NUDT22, AEBP1, MORN5, XRCC3, CHRM1, ZNF787, RPS25, MC3R, MRPL55, RUSF1, TMEM89, ORMDL2, C16orf96, OTX1,
PSME2, TGM5, STOML2, LINC03042, FAM120A, LINC02898, FAM25A, ARMH2, COL4A2, CSTF1, GUCA2A, ARHGAP26, MYO1D, BTN3A3, GMIP, CRHR1, FBLN1, MCM8, GUCA1A, KRT81, GPX3, PPP1R36, KCNB1, PRR23A, PITPNM3,
AADACL3, PIK3R4, SLAMF7, TAOK2, FAT2, PPY, TAF11, SCGB1D4, PPCS, ZNF404, ACSS2, ACER2, PLD3, FAM209A, SHOX, COPS7A, WBP1L, ATP1A2, MINDY2, RPRD2, N4BP2L1, ABCB9, C19orf81, IFNW1, PGAM1,
TMPRSS5, MEF2B, CUL4B, PCDH18, PTRH1, MCC, ATP5F1B, TRBV6-1, SLC35G3, RFX8, ZNF175, ZNF557, BORA, MIF4GD, B3GNT7, PPM1N, TRIM44, NAT10, DAPK3, BET1, EME1, ACBD6, BAIAP3, ALKBH5, FANCC,
XRCC2, HTRA1, CDC37L1, DAGLA, LRTM2, NID1, TRA2A, ADAMTS12, XPO5, FOXN2, ASAH2B, TFAP2E, HOXC10, MRPL58, NEMF, ZFYVE26, ZC3H12C, KL, LTA, CLDN1, CIMAP1D, SBK3, DENND5A, NKAPD1, CRB1,
FLT1, RNF26, GPX7, DNAAF2, SKIC8, TMEM244, CCL28, MRPS16, PRSS41, CCDC85C, PITRM1, BAIAP2, MUC15, NPTX2, MBD4, RPS6KA1, SACS, GABRA6, SKP1, NUDT14, NLRP4, MEFV, PDCL, LRRCC1, WASL,
TEAD3, RIPPLY1, FAM9A, POU2F3, ZNF565, KCNJ13, GSS, BCLAF1, DCAF1, SRP9, LCE3A, ABHD17B, SNX18, TRAV34, SANBR, UMODL1, TMEM169, MRPL39, HS2ST1, PPHLN1, FOSL1, AJM1, EGLN1, TOMM5, BLOC1S3,
MED12, LTAP1, CACYBP, NWD1, GPBP1, CCL17, PNPLA1, COL25A1, ERCC2, GOT2, FADS3, ANAPC11, GPR137, LAMP1, IRGC, NIPAL4, ITGAL, GDPGP1, RBM4, TRIM6, HYI, GRID2, OR7A5, ARHGAP1, FAM218A,
TBC1D5, WFDC13, FZD3, ZNF101, SMTNL2, SMIM1, UBA2, TRPC6, C20orf141, COPE, GAS2L1, ESPL1, MRPL12, RPL14, C14orf93, ALDH6A1, GIGYF1, NDUFV2, DYRK1A, GLRB, STIMATE-MUSTN1, NSD1, SON, COX6C, DRAM2,
USP24, FTH1, B3GALNT1, HOOK1, HECW1, LIMK1, TXLNG, SLC16A14, UNC93B1, WDR7, CFAP53, CETN1, TSSK6, PIK3R3, FCGR2A, SYNPO2L, UGT3A2, RASGRP4, BABAM2, FGF23, RNF25, IGLV1-40, ZNHIT1, BEX1, MRPS35,
SPAG7, SCNN1B, E2F7, SASH1, CACNB1, DNAAF10, KISS1R, CUL9, FAAH, PLEKHA5, HYCC1, RPH3AL, SLC25A15, SPARC, ARL2-SNX15, HELT, CDCP1, CIPC, RASGRF2, NLK, RHBDD2, NCKAP5L, DDX3X, TCF19, MISFA,
H2BC1, CSTB, USP2, U2SURP, ACY1, SENP8, EPN1, PLSCR1, RNF168, CABLES1, F8, SLC5A11, LRRC75B, CCDC17, SRD5A3, TSC1, MYO7B, CLASRP, CYP4F22, PHLPP2, NCKAP5, RPL5, PUS1, BPGM, BMP7,
ZMYND15, MTA2, PPTC7, PEAR1, DDX5, GLRX5, GJA9, SYT17, ERO1A, RBM20, PCDHGB5, SELL, PRAC1, GALNT1, ARHGEF10, FBXW7, SMAP2, SIRT6, FHOD1, ACOT6, MTUS1, IGF2BP1, APIP, FUT8, TCTA,
NDUFA3, IGLV5-48, SLC25A38, TRIM8, GPR146, CISD1, RNASEH2A, KIF11, CALHM6, ZNF814, KIAA0753, CPNE2, INPP1, GRIA1, SLC1A2, PON3, PRKACG, FMNL2, ZRSR2, TTLL11, S100A3, FAM114A1, GSDMA, ELN, KATNAL2,
SPMIP1, ITFG1, B3GALT6, CDH5, INSIG1, NACA2, MMP7, SETDB1, PKP3, NMRAL1, TRIM47, SGSM2, USP31, UFSP2, ODAD3, TSPEAR, ADGRG2, PREB, SLC6A8, GLT8D2, CHFR, MLKL, P3H1, PFDN2, DIP2C-AS1,
CNPY2, NEURL1, TRADD, TEKTL1, RNF111, OBSCN-AS1, IL20RA, PRKCH, SERTM1, EIF5AL1, FAM81A, TGFBI, ACOX2, UROC1, NSMCE4A, KRTAP4-3, EXOC6, PPP2R2C, CD58, KATNA1, SLC14A2, NR4A3, ATP13A4, TRIM60, TOP2B,
ADCY4, RUMY1, ARHGEF19, LY6E, ABCF1, TRBV23-1, SERPINB5, TRGV11, CD101, RPF2, FAM149B1, GGCX, KLHL38, WDR75, AGRN, PNMA8A, SLC25A19, FCN1, VIT, HOXC13, PRTN3, MYCL, SHISA6, UCHL1, TTC23,
XRCC4, TAF7L, HDAC11, DMTN, GPHA2, CUX1, NDUFAF6, SOX10, PSKH1, IDH2, LYPLA2, WRAP53, UCKL1, SLC6A1, QNG1, HOXB9, KCTD11, KDM2A, LY6G6C, IFT46, SLC38A4, DPF2, AHDC1, SLC7A9, PHLDB1,
ZNF81, GLYATL1, CRY2, TRAF3IP3, HHIP, CCAR1, NKAP, GOLGA7B, UTP15, GON7, RNF225, ZSCAN12, ASXL3, GP5, SLC6A6, RPS10-NUDT3, SELENOH, CLBA1, TMEM47, TMEM170A, BDH1, STK36, TRPV4, UTP3, TBC1D2,
FADS2, DNAJB13, MRPS34, FTCDNL1, GRPEL2, SLC61A1, C3orf62, GNL2, MRS2, GATA4, ADAM18, FAM53B, SENP6, WDR18, RDH5, AKR7L, DNASE1L2, LPL, MMP28, FAM184A, MYCT1, GK2, TRAPPC4, PRRT4, TMEM132D,
RGS13, CHMP6, TBL2, TTF1, APEX1, OGDH, FAM187B, ABCD1, MTRNR2L12, CDH11, VAMP5, CFAP251, SPATA1, CHAC1, PRMT3, SEZ6, NLGN3, MAP3K12, DCTPP1, CCN4, SPATA31J1, PTPN5, SLC16A3, WDR70, NOC3L,
PIAS3, CES2, NIPBL, MOCS3, ICE1, RBM48, HOXB7, FGD5, ITGB2, GSTM4, NOTCH2, EVA1B, DEF6, BAIAP2L1, ZER1, DENND4B, COX5B, SRMS, PNMA5, NACAD, RAPGEFL1, PDZD9, LOX, C17orf67, DUSP9,
ZFAND6, FLVCR2, CDYL, DNAH10, NABP2, SLC2A11, PITPNM1, RASSF6, DDX56, TRMT44, WWP1, IPO11, ARL10, MVP, MRPS33, PRAG1, DNHD1, DEXI, PPFIA2, ZSCAN29, RNF215, PTPDC1, CSTF2, F2RL3, ARNT,
KRTAP1-5, LMOD2, PDP2, SLC35D4, RMP64, ZNF362, NEDD4L, RAB13, ENDOV, SETD5, GRIK1, FADD, RASSF2, TSPAN4, AIMP1, VPREB3, CYBC1, OXA1L, SNX21, ZNF17, SETD6, RAB14, HOMER2, GNAO1, DLX6,
TMEM69, COL9A1, HSPA14, CALCB, IFT25, ACKR3, TRAPPC3L, GREM1, SHBG, ARPC1B, PRIMPOL, ATP4B, NSRP1, GYG1, TMEM33, SPMIP4, AIP, FOXJ3, ADAMTSL4, NRAS, DRD1, GBGT1, ATG7, SH3BP2, RPL30,
TMEM38B, KIAA1586, LIMK2, RANGAP1, CARNS1, C2CD4B, GPI, RHO, COPZ2, STK33, PAN2, GLYATL3, SNIP1, PTGER4, SMARCA1, FAM234A, RAPGEF2, LCLAT1, AKR1C1, MRPL20, DAAM2, PADI6, SUCO, CDC123, SMG1,
ABCG4, CFAP77, ENTPD7, CERS4, RAB1B, LMO1, TNNI2, NSG2, PTH2R, PSPH, VSTM2A, ZSCAN16, CD200, MSX1, GAS6, KIAA0930, PDLIM4, ATOH1, ZNF382, TMEM126A, NUP214, NRG4, NGB, BTN2A2, CLECL1,
PELO, TMC2, EIF5, CFAP92, CDCP2, TMEM72, OVOL1, CYP2W1, TRIM11, KIF15, HDIP1, USP43, SLC27A5, PLPP7, RBM28, KIAA1671, SCAMP4, ZPBP2, CIMAP3, MR1, ZAR1, OR1J1, SDHA, CDKN2B, MRFAP1L1,
TTC24, CRYBB3, ZBED6, TUBB, MCRIP1, FLAD1, DACH1, ZNF574, VPS4A, ZFAND2B, MNS1, RAB3GAP2, VRK3, CAPNS1, TXNDC9, SLMAP, DNASE1L1, LRRC46, AP1S2, BMPR2, VAMP3, TSPAN1, AMMECR1, HKDC1, TGIF1,
ZNF471, PSTK, POFUT4, IRS4, TCHP, STIMATE, TREM2, MZF1, CKAP4, HOXD10, KLHDC3, CD37, PSD, OTOG, ERH, DPEP3, PET117, LMX1B, CACNG5, CSDC2, RAD50, HMGN3, SYT5, PLEK, WDFY3,
GPIHBP1, BLOC1S2, SIAH2, NHEJ1, ZNF836, FOLH1, ZNF79, UQCRC1, ACP6, CHST7, COMMD1, NLGN4X, CERS1, C1orf74, FCHO2, KCNA2, TRBJ2-5, KBTBD4, MRPS18A, CCL22, TSTD2, BBC3, RAD51AP1, PSMA8, MED26,
PMP22, KRT2, KITLG, ZDHHC9, RRM2, ZBTB4, TUBG2, GID8, KRTAP4-7, TNFRSF10A, ZBTB43, RUNX1T1, RGS17, TACC2, CLN6, SHOC2, SMC2, ULK3, NOXA1, KRCC1, CYP11B2, DET1, BFSP1, CORO6, FGF3,
NPFFR1, STAC, ADAMTS1, LTC4S, L3MBTL1, EHD2, COL6A1, KLK13, CHIC1, MAGI2, GOLT1A, TUT7, SYCP2L, DZIP1L, METTL9, BCAT2, IGF2R, TRAK2, MROH1, LIG4, CENPO, MRPS23, PARP10, CSRNP2, LTO1,
SMYD2, RMDN2, THRB, PPFIA3, MS4A14, TENM4, LCTL, ZNF225, DCAF7, RHOJ, SLC5A2, SLC25A43, NOL4L, SLC52A3, NAA25, SMC1B, UPK3B, LPAR5, SLC25A12, TRIM3, TMEM176B, ATRX, DSTN, RWDD3, TRGV4,
TTLL5, PLCH1, ARL3, RANBP10, HIKESHI, NUPR1, SYCP1, RPL10A, BRSK2, LRRC63, CD22, HLTF, GNAT1, SRARP, ZNF681, GRID1, ZNF561, GOLGA2, RHBDF2, LGALS7, PI16, ZNF852, ROS1, CEACAM18, WDR5,
OSTM1, PDF, TANC2, TRAJ39, ZNF160, PER2, MRLN, ZNF48, PIP4K2B, DDX27, NPM2, SLC22A14, MRM2, WNT5A, DAPK1, ZNF675, KIF2C, ARMC8, MACROH2A1, ZNF180, TRIM17, S100PBP, ALKBH4, PRR15L, ZNF786,
MEI1, SYT4, SPICE1, USP47, WWC2, ZNF354A, CACNG7, NBDY, CCDC71L, PRUNE1, AAR2, MAGED1, TMTC2, AVPR1A, IMPDH1, CHML, CEP162, GATD3, C4B, PYROXD2, EIF2S1, STARD13, ADAM11, MED28, TRMT10C,
ZCCHC10, IL2RB, ARL15, BOD1L1, E2F1, RTN4R, YWHAE, CSGALNACT2, FAM163B, NKD1, AP5Z1, MCHR1, NCDN, ADRA2A, CRYBG1, CDK10, AS3MT, KCNJ5, SLC39A6, SLC6A2, CEACAM1, NAP1L4, CD3D, COPA, NRDC,
PFDN4, PRKD2, NARS2, SLC27A1, GFRA2, BAIAP2L2, IL1R1, VDR, PVR, ADORA1, SELENOS, TBC1D9, PROC, MAPK8IP1, AARS2, AGFG2, TPD52, SLC51B, TARBP1, SS18L2, SCAF1, LOC101059915, HOXA1, TOR1AIP2, CHAMP1,
NDUFS7, RAD54L, ATAD5, GML, MT4, TRMT61B, MCOLN2, CNTN1, MPND, TTC39A, ACLY, ERG28, CXXC5, TTYH3, FEM1C, VIPR2, GINS2, ATP9B, MAP1S, DAOA, SMIM23, CPT1C, CBLC, PIM1, ARHGAP5,
MAPK8IP3, TTYH2, EIF3F, CDK11A, EHD4, RAD51D, ZNF652, NLGN1, FGF2, HID1, GALNT17, POC1B-GALNT4, ABHD12, CABP5, LINGO1, JRKL, SLC39A11, RPL18, CHTOP, TESC, ADD3, RIPK2, ANTXR2, KCNS3, RCOR2,
ASNS, SNRPN, MPDU1, MDFIC, RNF166, ATL3, ZSCAN21, WIPF2, GTF2H2C, DGKH, ERVW-1, INHA, PRSS16, ARRB2, ZNF605, LONP1, LRRC3B, SP7, PCOLCE2, SOX30, POFUT1, PRELID3B, MMD, SPATA20, NAB1,
DNAJC19, SNX14, SREK1IP1, STPG1, SYNGR4, GATM, EXO1, PNMA8C, TMEM167A, GPSM2, HDGFL2, SMAD7, CADM4, XRCC5, CCNJL, CDH13, CTAGE1, TMEM223, JAG2, HTR1B, IFI35, HYCC2, KRTAP8-1, RBM18, GNG5,
CUTC, HSF1, SLC37A1, NKX1-2, ERCC4, CADPS, MKNK2, DYRK3, ACADL, AGO2, TMEM150C, SKA1, GDF6, EPHA4, NRXN1, ANO5, FASN, SLC9B2, DMRTA2, UBLCP1, GJB5, RNF2, EMILIN1, THBS4, GABRE,
YTHDF1, CCDC25, MTMR1, DVL3, FLCN, LRRC69, FLNB, CD244, NOD1, ANK1, SLC6A13, KCNK17, PRR35, SNAP29, TMEM215, TRAPPC12, ANKRD33, GRK2, CCDC68, EIF2B1, TRIM52, GJD3, PGPEP1, NCOR2, TMEM45B,
RASGRP1, KAT2A, NCBP2, ENOPH1, BRPF3, METAP1D, CTR9, RCCD1, TULP4, SERPINE3, CLTRN, TBC1D20, ZDHHC8, FHAD1, MRPS22, GPR139, ASPG, ANG, MBD3, ZNF582, RHNO1, RTN1, DDX50, CYP27A1, ESAM,
PDZD2, MDGA2, VPS39, PCNA, CHAF1A, CEP128, ZNF443, ZSWIM9, TSFM, ZNF71, SUSD2, CFAP69, TASOR, FKBP11, RPL32, MSRB1, TAF13, CCDC74A, NR0B1, SMARCA4, FABP6, EIF1B, KCNV1, GPR27, GOLGA6A,
RASSF3, ATP6AP2, DCAF8, PTPMT1, TMEM187, TMEM205, EVI2A, IDI2, GNPDA2, FLJ20019, LFNG, MESD, ZNF816, MYCBP, FAM86C1P, HDDC2, ZNF407, LAMC1, LY6G5B, GRIP1, TRGV3, ELL3, FAHD2A, ZNF32, SLC9A4,
ZNF788P, NLRP7, RLIM, IGF1R, CRNKL1, NAV2, CAND1, KRT78, PTGFR, AXIN1, MYD88, NT5C1B, SLC35D2, VPS35L, PID1, ZFX, CCDC60, TGIF2, KHDC3L, CDC42SE2, PCDH1, GNG12, PMF1, ACRBP, RASEF,
PAIP2, SLC9A1, OR7G2, CALHM4, MGAT4C, PROK1, APTX, THEM4, TIMM29, PRPF38B, SAMD4B, TARS3, DBF4B, SCAND3, NAA11, PREPL, CHMP4B, SRP68, MDH2, PPP1R1A, NANOS1, FN3K, HOXB6, DIS3L2, ARMCX6,
PKN1, SLC25A29, CTSV, VPS33A, ZNF518A, CRKL, ANAPC15, ZNF837, ZFYVE27, RPGRIP1L, TBC1D17, TYMS, ATRAID, MYO18B, UNC119, MIER3, MARCHF2, POFUT3, FRMD3, PPIA, NBPF19, C1QL1, CASD1, LRRC8A, DCAF10,
CNR2, PRKCE, SNRPC, PIGO, BATF, TBXA2R, CYP11B1, IFFO1, FBXW10B, ASH1L, PLEKHO1, TMEM134, RPS6KA4, MRPL21, CCDC47, CMTM1, BRD3OS, ZNF721, POLE, UBE2D1, PCDH8, RCAN2, TRIM55, NAV1, FAM151A,
FERD3L, GTF2IRD1, PLA2G2D, RGPD4, CPXM2, ADAT3, ATP6V1D, SLC6A12, IL12B, ETV7, PTAR1, DNAJC11, PDE8A, PTGER3, LRPPRC, C19orf67, AKAP5, PRR5L, ZCCHC14, TNFRSF21, LRRC23, HYAL1, POMK, CDK6, MYO18A,
TRAM2, SNX25, FOXD4L1, MXD1, PSME1, ADAT2, PRPF31, RRAGC, CST3, C16orf95, TSPO, SURF4, GPC6, PSMG4, SOHLH1, SLC2A4, TNNC1, ZC3H7A, NPTXR, ALKBH8, FGFR1OP2, RERG, SECISBP2, RAD54B, SOS2,
BNIP3L, NBPF9, ABL1, ZNF700, CROT, MOK, FOXD2, ERBB3, CCDC9, SRFBP1, EPHX4, CEP112, NDUFB1, ULBP1, ZFAT, LYRM2, MB21D2, RAE1, SGCD, PDLIM5, FIZ1, EGF, ADAMTS14, TXNDC2, MS4A8,
CPSF4, MAPKAPK3, INSIG2, UBC, INTS8, FBXO24, RSAD2, ANAPC16, PHLDA2, RLBP1, CFAP97, SCUBE1, PAF1, ZNF878, CCKBR, NCAPD2, MICALL2, PER1, MIEN1, GNA13, MORN3, CYB561D2, ZFYVE16, MIDEAS, SLC30A8,
LONRF1, TCERG1L, PSMC5, ZBED10P, ABCA2, TOX, GAREM2, C19orf48P, SLC31A1, PPA1, RGS7, PROSER2, MRPS9, CX3CR1, STK31, SHPRH, IQCH, JDP2, TRBC2, PIGC, TBC1D28, HSD17B3, C7, HUS1B, ITPK1,
POMP, SUPV3L1, NPPA, SERINC5, NELFCD, SLC44A2, ABCC6, GUCD1, VTI1B, ST8SIA2, HTR3A, SYNE2, PIK3CB, PSEN1, ADAT1, SLC4A7, AGAP2, ROR2, STXBP5, SLC17A7, HMSD, ANKRD20A3P, RHOD, BEX4, NFATC2,
NUMBL, MDS2, AGXT, BBS10, SLC35A4, IGLV1-51, SNN, RASAL1, C18orf54, TIMM50, DHX38, RBMS1, DESI1, HNRNPDL, STX4, SPAG8, CDK7, PUM2, AOAH, TIMM13, ABCC5, PLEKHF1, LRIG2, SLITRK5, NAIF1,
PSAT1, EIF4E, B3GLCT, PDE6D, MRPL45, TKTL2, LIF, ARIH2, ZNF425, PGAP2, ZFYVE28, EEF1E1, NPAS3, VPS8, NXPE1, STX5, ADSS1, OVGP1, MRPS21, PROM2, SEMA5B, LMO7, PROKR1, PGM1, MECP2,
VAMP1, PRR27, PCDHA12, AARD, ABAT, KRT20, C1QC, VGLL3, PCSK5, MELK, FBN2, SDS, MTERF4, COPG1, CAMSAP3, STAT5B, KCNT1, UCP1, JAKMIP1, TLCD3B, TMEM44, KMT2C, FAM180A, GNG8, GGT2P,
RAPGEF4, ATP6V1A, SST, POT1, PLLP, PSMA6, RBBP8, EGFLAM, PAXX, KCNA7, UBA7, PABIR2, WDR45B, RNF32, RBM46, E2F8, GCKR, RDH10, CD300E, SMCHD1, LINC02914, PRR3, RXRB, LIPC, GOLPH3,
CFHR2, RAB11FIP5, AP1S3, CDKAL1, PTCH2, RALGPS2, GTSF1, PCDH19, MCTP2, EMID1, HYKK, RBM41, RAB11B, TMEM51, QTMAN, RYR3, C22orf23, TRPC1, TRIM43B, SDC2, TRAF1, PRIMA1, POP1, TMEM63B, TK2,
ATG4B, KCNK3, ACTRT3, DDB2, TAS1R3, MPDZ, STX19, RASGRP3, YAF2, RIOK1, SLC30A1, MPG, G6PC3, UQCC6, NALCN, CCER1, DPY19L1, DAPK2, IGHMBP2, IGHD6-13, NOCT, MCF2L, COMMD3-BMI1, DLGAP1, KDM5B,
ZKSCAN4, TNFRSF10C, INPP5B, MORC3, TMEM119, TADA2B, FAM177B, QPCT, SLC46A1, TXNDC12, GPR21, GPR20, ENTREP3, RBM25, C1QTNF1, NSG1, MSI1, SLC16A9, WDR43, AMIGO3, PPAT, ZNF800, TEX10, ZNF90, IMMP2L,
PLPP2, H2BC15, CORO2A, SNRPD1, PHLDA1, PLEKHN1, OTUB1, PAPPA2, SYT14, FOLR2, PDIK1L, STN1, HMGXB4, CFAP73, FAM161B, PPP1R14D, PDGFB, ORC3, OBI1, RDH14, RPL27, SMCR8, SLAMF6, HIGD1A, ALLC,
CAMK1G, EAF1, IFI16, PGM5, ZFAND1, MTHFS, GCM1, IFIT2, CNNM1, ZFC3H1, PARL, TBC1D14, EMILIN2, VPS28, UPF1, CFAP43, PRR18, TRMT10A, ENTREP1, GAB4, FGF13, MCM10, CD2AP, PSMB7, ITGB4,
MMADHC, BPNT2, PIR, ASAH1, PNLDC1, TMC6, TNFAIP1, OPN1LW, IRF9, GARIN2, RPS10, TFCP2L1, TIGAR, MPP7, MAP3K21, EEF1A2, RRAS2, SACK1H, PABIR3, SLC6A16, BMI1, ITIH3, NUP210L, DIDO1, CRYGS,
SLCO5A1, ZSWIM3, GRM6, GCNT3, UBE3B, ADD1, SULT2B1, MAT1A, MPP4, MTAP, PIEZO1, CHRAC1, ZNF701, EXD3, FUT5, CYP4B1, CIRBP, RACK1, SMAD4, ZNF223, LMNTD2, AFDN, MAK, ELP4, SLC12A6,
INO80B-WBP1, KIR3DL3, BTF3L4, CCNC, KCNJ12, DLGAP5, CD320, GLE1, IFT70B, SPACA4, CCDC190, RPGRIP1, KCNJ1, BLZF1, PGBD1, KMT2B, BDP1, FBL, PARD6B, KLHL20, FOLR1, PLEKHG4, MEMO1, ZFP91, IFITM3,
ZEB2, SCIN, TRAJ42, GAN, KLHL15, SP4, SLC46A2, MRPS15, KHDC4, CYP2D7, CATSPERZ, PHKA1, SPTBN1, KANSL2, PPP2R5D, CARM1, MAST4, USP20, MPHOSPH6, QSER1, EPC1, MRPS5, SMG6, FGFBP3, PLPP6,
SPOP, MACC1, PPARG, SEC23A, CEP57L1, MARK4, MLIP, MED12L, PTK7, ARMCX3, RTL8B, CPB2, ST8SIA5, TOPAZ1, TOX4, CPE, WDR77, SEC23B, ATIC, SLC5A5, FARSA, ACTN4, ALG1, PPP1CC, MT1HL1,
PRKD1, ECHDC1, YEATS4, AP3S2, SSTR2, FKBP4, COG1, WDFY1, SLPI, C11orf24, PDSS1, TSPAN12, TNFRSF11A, METTL18, GAB2, WDR59, SLC2A10, MAPKAP1, MUTYH, TK1, PTK2, FUNDC2, OR2C1, C9orf85, SLC25A31,
VAMP8, ZCWPW1, SHC2, TBC1D9B, TBC1D32, POLL, MTERF3, VAX2, AQP1, LIMD2, SMARCAL1, MTMR12, AK3, PALM2AKAP2, HSPG2, TSPAN31, TBC1D26, SLC26A7, TTBK1, COBL, PWP2, NPNT, ARL6IP6, MKNK1, PTCHD4,
STXBP4, APBA3, FBXO46, DDI2, PEX6, HPGD, EFS, ANKRD46, ORC5, ZNF780A, MSI2, ZNF587B, GNAT3, PDZD8, FAAH2, FAM194C, STAT1, SAXO6, RBM45, AHR, GCLC, ASIP, KRT19, MPL, FBXO48,
IL10RA, SP9, CD274, SPMIP6, TANGO6, INTS5, ZNF750, DSC2, INSRR, AGPAT3, MYO5B, DBNDD1, RFX5, DIO1, ZNF491, PHGDH, POLM, TRAP1, DNAL4, LRRC71, KAT7, TMEM38A, SPANXB1, PFKFB3, ARFGEF1,
CDPF1, SCML2, HCN2, SUN1, NSA2, IL7R, CARD8, DYNC2I2, NPHS1, ELMOD1, COL16A1, CENPS, NCLN, NFS1, TCEAL2, CC2D2B, RFT1, EMC6, MTCL1, SLC1A3, ZNF805, CASP5, ISM1, HMGN1, F5,
GAA, ANKRD54, RAB42, ANO7, SLC25A35, PPP2R2D, SMAD6, EEF1AKMT4-ECE2, C15orf40, CKAP5, SYT1, NTRK1, SACK1E, COL4A6, ABHD6, ASH2L, PLCD4, TRAF7, HNRNPH2, B3GNT5, GOLGA6L9, ABCC2, C10orf55, PCIF1, ERICH6B,
AFMID, BKGD, GRHPR, DCAF4L2, MAIP1, PCF11, RAB23, SMPD4, PAK3, PCCA, EPHX2, UBXN2B, MEIG1, LARGE2, ACADM, TEKT2, KRTAP3-3, SNRPE, SNRPD2, GTF3C4, POU5F2, CSF1, SEMA6A, ACAP2, GFER,
THPO, DSCAM, SYT13, NTHL1, ZGRF1, SURF1, SYS1, NAA50, CAPS, SMIM9, ZNF345, DIABLO, DPY19L4, SNX7, INA, GMPR, FUBP1, GTF2E2, ZFAND3, TBC1D15, KLHL17, VSTM2B, CARNMT1, TMEM183A, RAPGEF5,
TNFSF18, PNPLA8, HSBP1, WFDC12, DDX31, POLR2C, TNRC6B, RAD52, ONECUT3, FBXO11, ATR, AQP6, RTL6, CTSE, COL8A2, CAND2, DUSP22, EEF1E1-BLOC1S5, C11orf21, ZNF385A, FAM181B, POU3F4, FAM186B, ST6GALNAC5, PFDN1

Transcription factor: TRPS1 (transcriptional repressor GATA binding 1)
